Organism: Homo sapiens
Source: Harmonizome dataset TISSUES Curated Tissue Protein Expression Evidence Scores
Set type: tissue
Association: protein-tissue associations by integrating evidence from manual literature curation
Measurement: association by literature curation

Genes (58):
KRTAP10-2, KRTAP9-7, KRTAP10-1, KRT81, KRTAP2-2, KRTAP10-10, KRTAP24-1, KRT74, KRTAP9-9, KRTAP4-11, KRTAP2-3, KRTAP9-2, KRTAP4-6, KRTAP9-3, KRT35, KRT80, KRTAP5-5, KRTAP9-8, KRTAP4-12, KRTAP3-1, KRTAP4-2, KRTAP10-7, KRTAP5-3, KRT39, KRTAP13-1,
KRTAP26-1, KRTAP4-3, KRTAP10-11, KRTAP17-1, KRTAP5-7, KRT71, KRTAP1-1, KRTAP8-1, KRTAP4-5, KRT73, KRTAP12-2, KRTAP4-8, KRTAP10-3, KRTAP19-1, KRTAP3-3, KRTAP4-4, KRTAP9-4, KRTAP10-5, KRT38, KRTAP1-5, KRTAP2-1, KRTAP5-2, KRT84, KRTAP10-9, KRTAP11-1,
KRT40, KRTAP4-1, KRTAP12-1, KRTAP1-3, KRT33A, KRTAP3-2, KRT83, KRTAP4-7

Set: scalp
The part of the integument of the human head usually covered with hair in both sexes or the part of an animal (as a wolf or fox) corresponding to the human scalp. (BRENDA Tissue and Enzyme Source Ontology, BTO_0001809)
